Organism: Homo sapiens
Source: DisGeNET, all sources
Class: Disease or Syndrome

Score 0.1 to 0.3 (15):
- RUNX2 (RUNX family transcription factor 2)
- FSHR (follicle stimulating hormone receptor)
- NR5A1 (nuclear receptor subfamily 5 group A member 1)
- GLI2 (GLI family zinc finger 2)
- OTX2 (orthodenticle homeobox 2)
- POU1F1 (POU class 1 homeobox 1)
- PROP1 (PROP paired-like homeobox 1)
- SOX3 (SRY-box transcription factor 3)
- HESX1 (HESX homeobox 1)
- BMP15 (bone morphogenetic protein 15)
- SPIDR (scaffold protein involved in DNA repair)
- PSMC3IP (PSMC3 interacting protein)
- MRPS22 (mitochondrial ribosomal protein S22)
- NUP107 (nucleoporin 107)
- LHX4 (LIM homeobox 4)

Disease: Osteoporosis of vertebrae
UMLS: C4025170
